# Neuralgia, Stump

Organism: Homo sapiens
Source: DisGeNET, curated associations
Class: Disease or Syndrome

Associated genes (16):
- AGER (advanced glycosylation end-product specific receptor): score 0.30; CTD; 1 papers
- CACNA2D1 (calcium voltage-gated channel auxiliary subunit alpha2delta 1): score 0.30; CTD; 4 papers
- CYP17A1 (cytochrome P450 family 17 subfamily A member 1): score 0.30; CTD; 1 papers
- GFRA1 (GDNF family receptor alpha 1): score 0.30; CTD; 1 papers
- GRM5 (glutamate metabotropic receptor 5): score 0.30; CTD; 1 papers
- HMGB1 (high mobility group box 1): score 0.30; CTD; 1 papers
- HTR2C (5-hydroxytryptamine receptor 2C): score 0.30; CTD; 1 papers
- NTRK1 (neurotrophic receptor tyrosine kinase 1): score 0.30; CTD; 1 papers
- OPRM1 (opioid receptor mu 1): score 0.30; CTD; 2 papers
- PRKG1 (protein kinase cGMP-dependent 1): score 0.30; CTD; 1 papers
- SCN9A (sodium voltage-gated channel alpha subunit 9): score 0.30; CTD; 1 papers
- SCN10A (sodium voltage-gated channel alpha subunit 10): score 0.30; CTD; 1 papers
- TAC1 (tachykinin precursor 1): score 0.30; CTD; 1 papers
- TNF (tumor necrosis factor): score 0.30; CTD; 1 papers
- CXCR4 (C-X-C motif chemokine receptor 4): score 0.30; CTD; 1 papers
- GAL (galanin and GMAP prepropeptide): score 0.30; CTD; 1 papers

UMLS: C0234249
